Organism: Mus musculus
Source: Gene Ontology annotations
Aspect: biological process
Evidence codes: IMP mutant phenotype

Genes annotated directly (1):
- Slc6a18 (solute carrier family 6 (neurotransmitter transporter), member 18): involved in, IMP PMID:19478081

GO term: renal amino acid absorption
A renal system process in which amino acids are taken up from the collecting ducts, glomerulus and proximal and distal loops of the nephron. In non-mammalian species, absorption may occur in related structures.
Identifier: GO:1990297
Parent terms: is a renal absorption
